# calcium ion transport (GO:0006816)

Organism: Drosophila melanogaster
Source: FlyEnrichr library GO Biological Process GeneRIF Predicted zscore
Set type: genes predicted for the term from their co-expression with genes already linked to it

Genes (87):
- AP-2alpha (Adaptor Protein complex 2, alpha subunit)
- Asx (Additional sex combs)
- Axn (Axin)
- bchs (blue cheese)
- boss (bride of sevenless)
- bs (blistered)
- Ca-alpha1D (Ca[2+]-channel protein alpha[[1]] subunit D)
- cac (cacophony)
- Cadps (Calcium-dependent secretion activator)
- Calx (Na/Ca-exchange protein)
- CanA1 (Calcineurin A1)
- CG3632 (uncharacterized protein)
- cno (canoe)
- Cnot4 (CCR4-NOT transcription complex subunit 4)
- crb (crumbs)
- csw (corkscrew)
- ct (cut)
- Dab (Disabled)
- DCTN1-p150 (Dynactin 1, p150 subunit)
- Dhc64C (Dynein heavy chain 64C)
- DMAP1 (DNA methyltransferase 1 associated protein 1)
- dnr1 (defense repressor 1)
- DopEcR (Dopamine/Ecdysteroid receptor)
- Dys (Dystrophin)
- EndoA (Endophilin A)
- flfl (falafel)
- ftz-f1 (ftz transcription factor 1)
- Fur1 (Furin 1)
- GluClalpha (Glutamate-gated chloride channel subunit alpha)
- Gprk2 (G protein-coupled receptor kinase 2)
- hiw (highwire)
- hppy (happyhour)
- Ir84a (Ionotropic receptor 84a)
- Khc-73 (Kinesin heavy chain 73)
- lap (like-AP180)
- Letm1 (Leucine zipper and EF-hand containing transmembrane protein 1)
- LIMK1 (LIM domain kinase 1)
- Lrrk (Leucine-rich repeat kinase)
- Mctp (Multiple C2 domain and transmembrane region protein)
- Mhcl (Myosin heavy chain-like)
- milt (milton)
- mon2 (monensin sensitivity 2)
- na (narrow abdomen)
- NaCP60E (Na channel protein 60E)
- Nf1 (Neurofibromin 1)
- Nmdar1 (NMDA receptor 1)
- nompC (no mechanoreceptor potential C)
- oc (ocelliless)
- oxt (peptide O-xylosyltransferase)
- pan (pangolin)
- par-1 (par-1)
- pasha (partner of drosha)
- Pi4KIIIalpha (Phosphatidylinositol 4-kinase III alpha)
- PlexA (Plexin A)
- psq (pipsqueak)
- Ptp4E (Protein tyrosine phosphatase 4E)
- pyd (polychaetoid)
- qvr (quiver)
- Rbcn-3A (Rabconnectin-3A)
- Rbp (RIM-binding protein)
- RhoGAP100F (Rho GTPase activating protein at 100F)
- rk (rickets)
- rtp (retinophilin)
- RyR (Ryanodine receptor)
- sca (scabrous)
- sdk (sidekick)
- sdt (stardust)
- Sh (Shaker)
- shot (short stop)
- siz (schizo)
- sky (skywalker)
- sli (slit)
- slo (slowpoke)
- Spt5 (Spt5)
- Srrm1 (Serine-arginine repetitive matrix 1)
- su(Hw) (suppressor of Hairy wing)
- subdued (subdued)
- syd (sunday driver)
- Syn (Synapsin)
- tay (tay bridge)
- trio (trio)
- tud (tudor)
- tutl (turtle)
- unc-13 (unc-13)
- unc79 (uncoordinated 79)
- unc80 (uncoordinated 80)
- Vav (Vav guanine nucleotide exchange factor)
